Organism: Danio rerio
Source: Gene Ontology annotations
Aspect: biological process
Evidence codes: IEA electronic annotation

Genes annotated directly: involved in, IEA (7):
si:dkey-163m14.2 f2r2.1 f2r2.2 f2rl1.2 f2rl2 si:dkey-163m14.6 f2rl1.1

GO term: thrombin-activated receptor signaling pathway
A G protein-coupled receptor signaling pathway initiated by thrombin binding to its receptor on the surface of a target cell, and ending with the regulation of a downstream cellular process.
Identifier: GO:0070493
Synonyms: thrombin receptor signaling pathway; thrombin receptor signalling pathway
Parent terms: is a G protein-coupled receptor signaling pathway
